Organism: Homo sapiens
Source: Enrichr library DisGeNET
Set type: genes associated with a disease
Resource: https://www.disgenet.org

Genes (100):
- TIMP2 (TIMP metallopeptidase inhibitor 2)
- TNF (tumor necrosis factor)
- PRL (prolactin)
- TCF4 (transcription factor 4)
- COL1A2 (collagen type I alpha 2 chain)
- GGTLC4P (gamma-glutamyltransferase light chain 4 pseudogene)
- CX3CR1 (C-X3-C motif chemokine receptor 1)
- DBH (dopamine beta-hydroxylase)
- EDNRB (endothelin receptor type B)
- IL12A (interleukin 12A)
- VASH1 (vasohibin 1)
- SPP1 (secreted phosphoprotein 1)
- IL1B (interleukin 1 beta)
- NR1D1 (nuclear receptor subfamily 1 group D member 1)
- HMOX1 (heme oxygenase 1)
- GLIS3 (GLIS family zinc finger 3)
- SPIB (Spi-B transcription factor)
- KCNN3 (potassium calcium-activated channel subfamily N member 3)
- KLF2 (KLF transcription factor 2)
- TH (tyrosine hydroxylase)
- GPR35 (G protein-coupled receptor 35)
- NOS3 (nitric oxide synthase 3)
- DGUOK (deoxyguanosine kinase)
- HSP90AA1 (heat shock protein 90 alpha family class A member 1)
- GRK2 (G protein-coupled receptor kinase 2)
- NEUROG3 (neurogenin 3)
- DUSP1 (dual specificity phosphatase 1)
- EDNRA (endothelin receptor type A)
- GBE1 (1,4-alpha-glucan branching enzyme 1)
- NOTCH1 (notch receptor 1)
- MAS1 (MAS1 proto-oncogene, G protein-coupled receptor)
- TJP2 (tight junction protein 2)
- REN (renin)
- F5 (coagulation factor V)
- CX3CL1 (C-X3-C motif chemokine ligand 1)
- CPEB1 (cytoplasmic polyadenylation element binding protein 1)
- CPEB4 (cytoplasmic polyadenylation element binding protein 4)
- SMAD4 (SMAD family member 4)
- POU2AF1 (POU class 2 homeobox associating factor 1)
- TNFSF15 (TNF superfamily member 15)
- DLL4 (delta like canonical Notch ligand 4)
- CC2D2A (coiled-coil and C2 domain containing 2A)
- RETN (resistin)
- RBP4 (retinol binding protein 4)
- SHPK (sedoheptulokinase)
- NANOS1 (nanos C2HC-type zinc finger 1)
- JAK2 (Janus kinase 2)
- IFNA1 (interferon alpha 1)
- UTP4 (UTP4 small subunit processome component)
- ENG (endoglin)
- IFNA13 (interferon alpha 13)
- MTOR (mechanistic target of rapamycin kinase)
- EDN1 (endothelin 1)
- MMEL1 (membrane metalloendopeptidase like 1)
- LOC102724197 (inactive glutathione hydrolase 2)
- ALOX5 (arachidonate 5-lipoxygenase)
- BDKRB2 (bradykinin receptor B2)
- NGFR (nerve growth factor receptor)
- ANGPT2 (angiopoietin 2)
- NR1H4 (nuclear receptor subfamily 1 group H member 4)
- PTGS2 (prostaglandin-endoperoxide synthase 2)
- TMEM67 (transmembrane protein 67)
- ELN (elastin)
- NOS1 (nitric oxide synthase 1)
- PTEN (phosphatase and tensin homolog)
- IL6 (interleukin 6)
- ACE (angiotensin I converting enzyme)
- PNPLA3 (patatin like domain 3, 1-acylglycerol-3-phosphate O-acyltransferase)
- GGTLC3 (gamma-glutamyltransferase light chain family member 3)
- VEGFA (vascular endothelial growth factor A)
- PKHD1 (PKHD1 ciliary IPT domain containing fibrocystin/polyductin)
- AVP (arginine vasopressin)
- IRF5 (interferon regulatory factor 5)
- STN1 (STN1 subunit of CST complex)
- IL12RB1 (interleukin 12 receptor subunit beta 1)
- AGTR1 (angiotensin II receptor type 1)
- GGT2P (gamma-glutamyltransferase 2, pseudogene)
- RPGRIP1L (RPGRIP1 like)
- GGT1 (gamma-glutamyltransferase 1)
- PIGM (phosphatidylinositol glycan anchor biosynthesis class M)
- ADRB3 (adrenoceptor beta 3)
- GDF2 (growth differentiation factor 2)
- AGT (angiotensinogen)
- SERPINF1 (serpin family F member 1)
- GGTLC5P (gamma-glutamyltransferase light chain 5 pseudogene)
- DCDC2 (doublecortin domain containing 2)
- DDC (dopa decarboxylase)
- TNPO3 (transportin 3)
- MST1 (macrophage stimulating 1)
- RARRES2 (retinoic acid receptor responder 2)
- ACVRL1 (activin A receptor like type 1)
- XDH (xanthine dehydrogenase)
- UTS2B (urotensin 2B)
- TNFRSF12A (TNF receptor superfamily member 12A)
- DDAH1 (dimethylarginine dimethylaminohydrolase 1)
- NANOS3 (nanos C2HC-type zinc finger 3)
- TIMP1 (TIMP metallopeptidase inhibitor 1)
- CCN2 (cellular communication network factor 2)
- GGTLC1 (gamma-glutamyltransferase light chain 1)
- PIK3R1 (phosphoinositide-3-kinase regulatory subunit 1)

Gene list: Hypertension, Portal
